GO term: adenosine catabolic process
Species: Homo sapiens
Database: Gene Ontology annotations
Description: The chemical reactions and pathways resulting in the breakdown of adenosine, adenine riboside, a ribonucleoside found widely distributed in cells of every type as the free nucleoside and in combination in nucleic acids and various nucleoside coenzymes.
Identifier: GO:0006154
Synonyms: adenosine breakdown; adenosine catabolism; adenosine degradation
Parent terms: is a adenosine metabolic process; is a purine ribonucleoside catabolic process
Aspect: biological process
Evidence codes: IBA biological aspect of ancestor; IDA direct assay; IEA electronic annotation; ISS sequence or structural similarity

Genes annotated directly (4):
- XDH (xanthine dehydrogenase): involved in, IEA
- MAPDA (N6-Methyl-AMP deaminase): involved in, IBA
- ADA (adenosine deaminase): acts upstream of or within, IDA PMID:8894685 | involved in, IDA PMID:16670267; ISS; IBA; IEA
- ADA2 (adenosine deaminase 2): involved in, IDA PMID:20147294; IEA; IBA
